Organism: Homo sapiens
Source: Human Phenotype Ontology gene annotations

Genes with this phenotype in their diseases (1):
- MAPT (microtubule associated protein tau): Progressive supranuclear palsy-predominant parkinsonism syndrome (ORPHA:240085, frequent); Classic progressive supranuclear palsy syndrome (ORPHA:240071, occasional)

Phenotype: Axial muscle stiffness
Stiffness (a condition in which muscles cannot be moved quickly without accompanying pain or spasm) of the axial musculature.
Identifier: HP:0006921
Parent terms: is a Muscle stiffness; is a Abnormal axial muscle morphology
